Organism: Homo sapiens
Source: Enrichr library UK Biobank GWAS v1
Set type: genes mapped to variants associated with a trait
Resource: https://www.ukbiobank.ac.uk/tag/gwas/

Genes (121):
CCDC30, ADAMTSL1, PRR32, IPO11, FAM13C, ACO1, CELSR3, TOX4, FGF13, TRIM42, MEAF6, BMP2, SOX11, CTTNBP2NL, ATAD3B, DDR2, PLEKHG1, DIAPH2, FBXL17, CPVL, TMC2, EFNA5, TRIM32, LINC02871, RUNX1T1,
PFN2, MAP3K7CL, SGK2, C8orf34, TMEM108, LDLR, UBBP4, TRIM36, AVL9, STK38L, ARHGEF9, MTARC2, CIT, MYOF, IL1RAPL1, HDIP1, TAS2R16, TBC1D32, TANC2, BPTF, HS3ST4, SYT16, PAH, NTM, DNAH5,
TACC2, FAM13A, ATXN10, VGLL1, ADAMTS1, PEAK1, CTIF, LINC03041, MTMR8, CDH2, B3GNT2, THRB, SYT9, SRSF4, SPIN4, TRAF3, SCN8A, ANO4, POLA1, PRKCA, HUNK, ADAMTS5, SRGAP1, TAFA1, PDE3A,
GPM6A, DMD, NAA40, MBL2, RBFOX1, ZC4H2, SLC6A11, ZNF208, PTTG1IP, EPHA5, GSDMC, MAT2B, LINC02911, UQCRFS1, POC1A, HACE1, MTM1, OVCH2, LHFPL2, TTLL7, ACTRT1, PTPRC, AIDA, PKHD1, KSR1,
ATP6V1H, SNX9, ITK, CNTN5, NDST4, EVA1C, SLC16A14, FAM47A, CNST, GRM7, TGIF2LX, RBMS3, CYLC1, PAK1IP1, MGMT, LRRC7, LRP11, ELMO1, SEL1L, ANKRD65, GFPT2

Set: Right 6mm asymmetry index 5158 raw
